Organism: Saccharomyces cerevisiae S288C
Source: Saccharomyces Genome Database phenotype annotations

Genes whose perturbation gives this phenotype (2):
- FET3 (ferroxidase FET3): null, systematic mutation set PMID:27094270
- FTR1 (high-affinity iron permease FTR1): null, systematic mutation set PMID:27094270

Phenotype: resistance to chemicals: decreased (N-acetyl-L-cysteine)
Parent terms: is a resistance to chemicals: decreased
